Organism: Homo sapiens
Source: Harmonizome dataset HMDB Metabolites of Enzymes
Set type: metabolite
Association: protein-metabolite associations by manual literature curation
Measurement: association by literature curation

Genes (34):
CD36, DGAT2, MGLL, CPT2, CETP, LIPF, APOA5, PNLIP, APOE, MOGAT2, MOGAT3, DGAT1, PNLIPRP1, CEL, PNPLA4, SLC27A1, LIPE, CPT1B, MTTP, APOC3, LIPG, CES1, PNPLA3, MOGAT1, APOA4,
LIPA, LPL, APOB, LIPC, CPT1A, APOA1, P4HB, PNLIPRP2, PLB1

Gene list: TG(22:1(13Z)/20:2n6/18:3(9Z,12Z,15Z))
Link: http://www.hmdb.ca/metabolites/HMDB51707
